Relations of Homo sapiens SPMIP5 in MSigDB transcription factor motif sets, through Pathway Commons

SPMIP5 has its expression controlled by ATF1; IRF1; LEF1; NF1; TCF12; ZHX2.